Organism: Homo sapiens
Source: Harmonizome dataset Klijn et al., Nat. Biotechnol., 2015 Cell Line Gene Expression Profiles
Set type: cell line
Association: gene-cell line associations by differential expression of gene across cell lines
Measurement: gene expression by RNA-seq

High expression (808):
UFD1, PAXX, PPP6R3, RABL6, HIRA, MRPL40, GNB1L, TMEM250, C22orf39, AATF, INPP5E, ANAPC2, ENTR1, TRMT2A, FBXW5, RCE1, CDC45, SEC16A, SSNA1, IGHMBP2, RBM14-RBM4, EDF1, MRPL11, SYNRG, NDOR1,
MAN1B1, ACACA, RBM4, TOR4A, NELFB, NACC2, RANBP1, MIR4292, QSOX2, PMPCA, SNAPC4, LARP1, PHPT1, C9orf163, POMGNT1, CLTCL1, TMEM203, TXNRD2, TRAF2, C11orf24, DGCR6L, THAP7, SOCS7, GALNT10, UBAC1,
ZNF839, MIR1306, FAM114A2, RIN1, TUBB4B, MUS81, SNHG7, ZNF74, SNAP29, MFAP3, PI4KA, MED15, SMOX, SDF2L1, BRMS1, MRPL45, LINC00467, TOP3B, CLCF1, KAT5, ATP2A2, LRP5, MRPL21, EIF1AD, TADA2A,
SNORA17A, NDUFS8, RTL10, B3GNT1, LRFN4, CRKL, GAS2L1, RBMS2, PPIL2, PCNX3, XRCC3, LZTR1, DGCR8, RELA, KLHL22, THAP7-AS1, PAQR5, UBE2L3, DUSP14, ZDHHC8, MARK3, CCS, DPP3, GEMIN5, KIFC3,
CIMIP2A, OTUB2, IL11, DDX52, FAM86C2P, KMT5B, CC2D1B, CMTM1, MIER1, C1orf122, TOP6BL, TMEM191A, STAMBPL1, SHC1, GRAMD1B, PPM1F, AP5B1, ANGPTL4, BMS1P20, IRF2BPL, LOC100286925, COMT, DNAH17, DNLZ, BBS1,
LTBP2, SAP30L-AS1, MAN1B1-DT, KLHL27, TBC1D3, DNAJB12, SLFNL1, LPGAT1, SIK1, HIF1AN, ASAH2B, TPCN2, IFT43, ALDH3B1, ARL6IP4, SNORA17B, TGM2, RNASEH2C, INAVA, SLC4A2, KDM2A, FLJ45513, NRDC, EIF2B2, TOR1AIP1,
AMDHD1, CPT1A, CPM, C10orf55, SMAD2, SLC41A1, IER3, HECTD2, GPATCH2L, DYNC1H1, YIF1A, PLAU, TCIRG1, CZIB, RMDN3, FAXDC2, EIF5, YBEY, LOC440434, BANF1, EMC3-AS1, MTA1, LTBR, YDJC, CDCA4,
KLC2, NCOR2, POGK, ACOX2, GNB5, WDR20, PPP1CA, LOC145694, GTF2A2, STPG3-AS1, TP53I3, MAPK1, PPP1R35, WASHC2A, RNF224, ANKRD52, ZC3HAV1L, CAMSAP2, SNORD80, AKAP5, BTBD6, SCN1B, TMEM9, GTF2A1, MPZL1,
SECTM1, C1RL-AS1, DRC8, TLR6, STPG3, PC, FAM53A, TMED8, SLFNL1-AS1, SLC35D1, NSUN4, RRP12, MIR761, GRAMD1A, PTP4A1, SLC30A1, CTPS1, TESMIN, DIS3L, TRIM41, CHST7, PER2, ITGA10, ENDOV, MIR4761,
PDCD11, LOC100132240, BTBD7, CHP1, SLC34A3, CAPS2, SMIM11, ZFYVE19, POMT2, BBS4, C5, MESP1, TOR1AIP2, KMT2D, RPL13P5, MLH3, CHST3, CFL1, TUBGCP5, MIR3618, RPL13AP20, UNC5CL, MIR4690, SCRN3, PDE4D,
MAMDC4, TP53BP1, FAM222B, ARL13A, FAF2, COA7, CPS1, C8G, DDX41, TMEM185B, PTPRM, ATG4C, RPL41, MAP3K11, GBF1, LOC100131132, LTO1, TARBP2, RHNO1, RBP5, MRPL37, SMG7-AS1, RAD9A, LETM2, IQCN,
CYTH1, UNC93B1, USP24, CDAN1, ANKLE2, DENR, RAD54L, SMARCA1, CINP, MIR4691, CCND1, LOC100130987, INTS7, NHS, LAMB1, ECHDC2, CBY3, SYTL3, SNHG28, BANP, HKDC1, LOC100506922, UBR1, CLBA1, ATG101,
AREL1, CKLF, TANGO2, CCDC183, CCDC183-AS1, PI4KAP2, TPRN, JADE1, DNAJC9-AS1, ERLIN1, GPR179, C4orf36, TJAP1, LEPROT, ERC1, SLC22A1, URB1, CDC42BPB, CUL7, RSPRY1, GFPT2, EFNA1, TRAPPC12, NUFIP2, ANKRD13C,
WWC1, KIAA1549, FAM120C, PLPP3, ELK4, C3, TXNDC12, DOCK4, ZC3H11A, CKLF-CMTM1, LYRM9, YOD1, PLP2, LOC389831, RBM4B, OAZ3, MTHFS, SLC39A1, SFXN3, DPY19L1, IL15, VARS2, PMEPA1, GPATCH4, TBCK,
CCDC163, TMEM254-AS1, NEK9, VPS18, MINPP1, B4GALT3, FBXO15, ZNF281, MRPL24, NOC3L, TEX22, POLR3A, NDC1, SLC26A2, CFAP221, SMYD2, ZSWIM5, TM2D1, HAS3, RHOV, NPM3, ST20-MTHFS, NECAP1, MCM3AP, DNAH10,
GNL3L, ANKRD13D, ATF1, YRDC, TPM1, SRP68, GALNT2, FLVCR1, PFKFB3, UFC1, ZP3, SLF2, RPS6KB2, UNK, LOC730257, RWDD2B, CDC42SE1, SOCS3, ZNF609, RGS2, NIT1, ZBTB20, MMACHC, XPR1, PLEK2,
SEMA3C, HERC2, NGRN, CHUK, UCK2, TECPR2, C1orf53, RXYLT1, TOE1, DNMBP, IDE, SF3B2, MKLN1-AS, MAP3K21, MPC2, PAQR7, AIFM3, TRIM8, MAP3K9, LOC100128105, RABIF, ACO1, PPRC1, CNOT8, FBXL14,
NPLOC4, SLC25A28, DEDD, PSMC1, SLC30A4, DSTNP2, MAST2, LIF, GXYLT1, DAPK1, CCND3, LIX1L, RAB42, ERN1, CERS2, RUSC1, TAOK1, ZNF592, FGD6, CTBP1-AS, TCHP, PRKCE, NUAK2, ENTREP3, CUEDC1,
SLC20A1, C1orf50, EP400P1, HYI, RRP15, SPSB2, HSF2BP, ENTPD7, MED12, METTL21A, SMAD7, SNORA50C, ATN1, PTPRF, PHF12, BFSP1, ACACB, METTL13, BOLA1, SLC35E3, TRIP11, CDC73, CTBP1, BAIAP2L1, RAB3GAP2,
RPTOR, PLEKHA8P1, VEGFA, SMAD6, SART1, LOC100652999, DTL, COPS7A, CSNK1D, ADPGK-AS1, IPO9, UBE3B, SUPT6H, VDAC2, ZBED6, GLIPR1L1, DLG5, SLC12A4, OIP5-AS1, TMPO-AS1, DVL1, LTB4R2, PITPNM1, TRMT61A, POFUT4,
ATF7, DICER1, AHNAK2, TCEANC2, LOC100130219, RAB1B, ACIN1, FICD, SZT2, PTPN21, NDUFV3, MEPCE, SCAMP3, ZNF532, PPIB, DENND5B, KLHL20, NFKB2, MAPKAPK2, LOC100287049, NOLC1, AIRIM, NR4A2, AGPAT2, IPO13,
NDUFB2-AS1, TNRC18, LCOR, ARAF, CHM, TSC22D1, TNFAIP1, RNF220, SNX27, PMVK, CYP1B1, PTPN11, BRF1, FHOD1, LHX4, ALOXE3, MEF2D, GNAI1, BAG5, PRCC, BRAT1, TSPAN14, NDUFB8, ORAI1, SEC61A1,
EIF2D, CMTM3, SENP1, STN1, UBASH3B, FAM199X, KICS2, RILPL1, ZNF219, IFT81, INTS3, TRMT1L, ATP5MJ, NT5C, TAS1R3, NEO1, FAM81A, SSC4D, PLCXD1, NCEH1, LINC02901, DDX54, ATP11A, IFNAR1, PBLD,
ALG12, LAMB3, TYSND1, NBEAL1, MRPS16, SSR2, PSMC5, PIGB, SNAPC5, TFE3, KIAA1191, TNPO1, SEC24C, LOC401052, CFAP251, PDXK, MT-ATP8, PIGF, MTF1, THAP10, MRPL22, GTF2I, KIRREL1, WDFY3, HMGN1,
LRRC20, C1orf56, CC2D2A, NFYC-AS1, NIPA1, DDX23, BCL7B, TADA2B, PWP2, C15orf62, MIDN, SLC45A4, SCP2, TUT4, MT2A, PACS2, PPOX, SGPP1, RALGAPA1, SNORD74, SERBP1, NBPF8, CYREN, CLIP1, MRPL9,
FKBP11, CYP4V2, AP4E1, PADI2, OVGP1, TUFT1, ADCY6, HIC2, SFXN1, EP400, LOC100130547, POLL, WWC3, ORC1, HPCAL1, SMG5, MBD5, SLC25A44, GOLGA3, PARP6, STEAP2, PHKA1, AP1B1, SPATA1, ENO1-AS1,
DYRK3, TTC4, ZDHHC16, NOP2, LTAP1, TAF8, NOP10, PAPPA, CCDC137, IQSEC2, NR1I3, TAF1L, ZCCHC4, LAT2, NIPA2, ZBTB37, MUTYH, ARL4C, TTBK2, TM9SF3, LHX4-AS1, RNY5, PDE8A, PLOD2, NFIA,
MTND2P28, ZC3H14, TMEM164, DNMBP-AS1, SLC9B1, ACTR3C, CUEDC2, TMEM79, NKD2, MAFK, SNX22, MOK, NDUFC1, PAPSS2, MCL1, CISD2, TOMM40L, FAM177A1, MKLN1, PTPN9, MAGOH, TGFB3, BORCS7, BTRC, BLTP2,
FLVCR1-DT, DUS1L, DCAF5, CYB5R5, LOC100287944, THAP2, GTF3C6, PNN, NUTM2A-AS1, TRNP1, TMEM134, MROH7-TTC4, COA8, DEPDC1, IFI27L1, PACS1, SIPA1, MACROH2A2, UGGT1, ZMPSTE24, MTMR11, SUCO, RNF111, CEP290, SYNJ1,
LOC390806, FLVCR2, TAF1A, BTF3L4, ALG13, BCL3, MBTPS2, CLTB, CSNK1G1, DNAAF4, AGRN, LPCAT4, LINC00963, ERMAP, MRPL51, KLC1, WNT3, AJM1, RHBDD3, TRIP10, LOC100506023, TAF6, USB1, CORO1B, YPEL1,
TIMM17A, TP53I13, MRAP, SLC7A5, NBPF15, JUN, DNAJC9, DUSP12, CSRP1, HCG11, MIR4653, GLI1, SPECC1, SCART1, DNAJB2, FANCA, TMEM87A, MIR4775, MBD6, IRS1, TRIM6, HECTD3, ELK3, BAZ2A, CELSR1,
CUL9, ZNF837, RBM41, GATAD1, RWDD4, MPV17, WDR76, TYW1, ZNF692, ARIH1, KLRG1, EMC4, MACF1, IRAK1, LOC100128979, MGAT5B, ENTPD5, ARL9, GPR135, CLGN, NSL1, FAM169A, RNF44, PPIEL, LOC100507487,
SRBD1, ABL2, ALKBH1, EPHA10, UHMK1, ZNF282, CBX5, CPSF2

Low expression (739):
MADD, APIP, ATP6V1E1, FDFT1, KCTD17, FBXO38, UBE2C, SLC25A1, NUDT12, ST13, SLC25A18, RBX1, NAT1, PEX7, SLX1A, ZNF564, RDH13, EIF3D, FCHSD1, NUDT18, GRID2IP, ZNF619, PHEX, ZKSCAN8P1, CBX7,
QDPR, RNU2-1, SLU7, NSMF, RALGDS, HMGXB4, ZNF207, WEE1, RNU2-2, GTPBP1, ZNF888, ZNF493, BID, PIGQ, BCL6B, INSIG1, URI1, HMGCS1, ALKBH6, TXN2, DNAJB7, PEX26, ZNF431, ZNF816-ZNF321P, PLEKHF1,
SNAI3-AS1, GYS1, METTL26, ZNF563, MTRNR2L8, APOL3, SCOC-AS1, SUN2, SLC4A1, ANGPT2, LOC100129534, ZNF816, BCL2L13, KLF12, MTURN, TCEAL9, DMAC1, ZNF430, ERICH1, ZNF137P, ZNF132, SDHA, ZNF823, TMEM242, SNRNP25,
LCMT1, MRPS30, ATP6V1B2, RELL2, TMEM8B, BOLA2B, TOMM22, ORC3, FAHD2B, WDR70, ZNF468, XPO7, FABP5, HDAC5, MMEL1, LOC100288778, STAC2, TUBA8, BACH2, EIF3L, MARCKS, TARS1, ZNF273, THBS4, MRPL28,
MIR635, ZNF726, CSTPP1, PARP10, GGA1, C19orf73, SAXO4, PREP, FBXW9, ZNF708, TENT2, EXOC3-AS1, ZNF680, PDHX, IFT46, ZNF441, XPNPEP3, ESS2, DGLUCY, CBX2, ZBTB3, ZNF253, RTN4RL2, DLG2, ZNF439,
SLC2A6, SNORD67, SKP1, PBX4, SNORD15A, VTA1, ZNF765, HIGD1B, SNX11, SLC25A17, ZNF561-AS1, RPL23AP53, ZNF440, USP7, TMPRSS5, POLR3K, ZNF57, ATP11C, SLCO3A1, ACVR1C, ZNF622, VILL, PAIP2, CPPED1, HDHD5,
PRXL2B, AXIN1, INPP5K, NCBP1, SNX2, SLC2A4, TMPRSS6, C1QTNF3, UPB1, RAB4B, ZNF28, RAB6A, ZNF813, NPIPA2, AGPAT5, MAD2L2, ZNF320, PCDHB9, ZNF701, KDM3B, JMY, HAUS5, GOLPH3, PIP5KL1, IK,
CEBPA, SNX19, C1orf21, APOL4, LIPE, SMARCA4, TRIOBP, POP4, ZSWIM9, STUB1, FOXRED2, REEP4, MIA-RAB4B, RGS14, NPIPB11, PAK1, FOXRED1, ZNF611, CEP72, ZMYND8, LINC00526, CD47, ZNF596, TXN, FLRT1,
PARP11, DHRS4L1, TRPT1, PCYT2, HECA, NAA40, ARB2A, SNN, MAN1A1, C9orf152, LOC143188, CNTD1, ANKRD27, NOL12, IMPDH1, GFI1, NELFCD, PROCA1, EIF3CL, RAPGEF6, KNDC1, DNAJC7, CXXC5, CLNS1A, POLR2F,
MECR, TIGD3, ZNF578, APBA1, PNRC2, TPP2, GPR68, DHX8, ACOT7, TMOD1, MTRNR2L1, CNOT7, PAAF1, LOC100131262, EPS15L1, CAMKK1, STX5, ZNF19, JOSD1, IPO5P1, ANKHD1, GUCA1B, RAB40C, GRN, MRPL48,
MIR641, KLHL3, NPIPA3, ANKHD1-EIF4EBP3, FYN, GTF3C1, IFT52, TMEM167A, ZNF160, ZNF20, MIEN1, GNG7, RNR2, PSMD8, GP6, MPG, ZNF101, RUNDC3A, TAB1, PTGER4, APOBEC3D, QPCTL, SMNDC1, CDK19, COX6B1,
DCTN4, ZNF600, MAMSTR, ETV2, SLC9A3-OT1, ADSL, LYRM7, PATL1, NEURL1, MSRB1, UNC13A, GPATCH1, C1QTNF9B, LILRB3, GSPT1, ZNF91, HSPA4, REPS1, C9orf78, GMDS, RARS2, RBM22, PCDHB10, LOC100506674, SLC44A4,
DOCK11, ZNF709, STK11, PREX1, ZNF766, ZNF808, GGNBP2, CAPRIN1, SLC27A1, NOS1AP, MALAT1, CHCHD7, UBE2B, MIR3682, FBXO25, CAMTA1, PLPBP, FOXO3, SQLE, MEIOC, LOC100506606, EEF1G, NADK2, FNIP1, ZNF584,
RGS9BP, BECN1, ZNF845, BIN3, TNKS, HIC1, ZNF844, OAZ1, MTRR, ISOC2, MIR1204, UBE2D2, DNAJC21, IL17RA, PCOTH, FLT3LG, CMBL, VRK3, OSER1, NPIPB5, PRKCD, XRCC4, RHOT2, PDXP, TRUB2,
KIAA2013, NIPSNAP3A, MICU2, SUB1, MIEF1, FASTKD3, PPP2CA, ENTPD4, CALCOCO2, ZAN, NAPA, ZNG1E, TNFRSF19, OAT, SPACA9, CCNG1, DPM1, AMBRA1, TALDO1, ZNF189, NPIPA1, CCDC127, PKN1, SNORD83B, EIF3K,
AQP6, BLOC1S3, TEF, KCNQ1, DGCR2, TVP23A, CCT5, ZNF433, ZNF738, RPA1, COQ7, RND2, PPP2R1A, ZNF136, ANKRD54, UBA7, ZNF675, SCOC, TSTD2, CDC42, TRIM62, PHLPP1, PPP2R2D, CRSP8P, CCNH,
HLA-J, ZNF17, UQCRC2, CPED1, PDCD6, ZNF625-ZNF20, BFAR, ZNF554, ATG13, GRINA, RAPGEFL1, ALAS1, NBR2, PDIK1L, SDHD, EP300, CDC23, TLE5, MCM5, SYBU, CDKN2D, VCPIP1, NANOS1, EYA3, PDCL,
DHCR7, UBE2I, FAM86DP, MATK, ZNF79, RAD23B, AKR7A2, PIH1D2, ARL6IP1, PICALM, WDR38, WDTC1, STING1, ZNF846, MCPH1, ZNF138, UVRAG, TMEM223, WDR83, GFOD1, MSL3B, ADGRV1, TEX10, PRDM1, CKAP5,
GNAI2, ZNF763, MAPK3, CORO1A, CA9, ESPN, CAB39L, MED27, SLIT2, MT-TE, HINT1, MRPL10, GREP1, NSMCE4A, PXYLP1, MCTS2, DAB2IP, RICTOR, TRIM22, KIF22, KIRREL3, FEM1C, GMFG, MED19, MIR4750,
WASF2, ABHD17B, LOC341056, S1PR2, APC, INTS10, CDC25C, MTCH2, CCDC112, MAP4K2, ZNF761, RETREG3, TMTC2, CYBA, FAM234A, XAB2, LOC100506634, RAB2A, MORN1, ZNF83, SBSPON, NXPH4, LOC100379224, MTMR9, PTRH1,
STX4, FAR1, MAPK8IP1, DLEC1, PRRC1, ZNF555, VPS37A, CCDC28A, NOL8, MGAT3, HSPA9, CAPN12, ZNF702P, BRD8, LOC554206, CHMP2B, ERP44, OSBP, PSME1, CYB5R2, GGA2, SMARCE1, ZRANB1, PRO0611, ZNF169,
RIMOC1, LOC727896, DERL1, GSTM3, SESTD1, COX5B, NRCAM, EPOP, NDUFB10, HAGH, GSDMA, PLEKHM1, LOC100129781, SNORA20, LINC00235, ZNF548, ZBTB35, TPM3P9, RAD21, SERAC1, MIR2277, SMC5, ZMAT2, MMP25, C1orf226,
EPHA4, COX8A, ARSG, RABGAP1, CCDC73, SYF2, ICE1, GCAT, ZNF490, IL17D, NDUFAB1, LOC646719, SREBF2, PPP6C, PSMD13, CCDC43, ZNF16, PCM1, PAOX, FBXL4, MATR3, MAPK12, ZFR, DCHS1, C6orf163,
NPAT, THRA, ANKRD49, UGCG, API5, NBR1, AUH, EIF3M, RFTN2, LCA5, NPR3, TMT1A, DIPK2A, PRPF6, PSTPIP2, GRPEL2, SIGIRR, SNAI3, SERGEF, NPIPB3, RB1CC1, HS6ST1, PKD2L2, PMAIP1, CHMP7,
RPS6KL1, ZNF224, OCEL1, RAP2B, SEPTIN4, PGM5P2, MANEA, NUBP1, CLTA, SDHAF2, SNRPD2, TTK, HARBI1, TAF7, SNORD139, PNPO, ZNF263, CHD5, ATP1A1-AS1, TTC1, RAB11FIP3, TPRG1L, SH3BP1, SIRAL2, SLC41A3,
VDAC1, WDR46, BST2, SH3BGRL2, PMS2P2, TBC1D17, ZNF506, WDR83OS, LMBRD1, MRPL16, FDX1, ZBED8, NHERF2, PSAT1, NAP1L4, VASH2, LOC100507419, SLC71A2, CARS2, LOC100506990, SNX30, ENKD1, FAM32A, NMT1, HDAC3,
LINC00667, MEIOB, SRFBP1, MBOAT1, RNPS1, SELENOP, BCO2, DNAJC15, SHMT1, RNF167, TNK2, HLA-F-AS1, C4B_2, HEY1, PNPLA2, SOCS1, RASD2, MXI1, PLEKHA4, MTRES1, KHDRBS1, GPI, SNORA50A, OXR1, CWC15,
STARD4, DNASE2, OTUB1, C2orf69, MARCHF6, TGFBR1, TTF1, INTS4, PPP3CC, ORMDL3, SESN3, PGAP6, AP3B1, ZNF616, MPC1, ISYNA1, ZNF442, THAP12, PGCKA1, WDR88, MLANA, MCRIP2, SNTA1, CHST5, RBM39,
GTF3C4, NIPAL3, SPIDR, CDH4, WDR36, NPIPA5, DNAJC25, CD22, PELI2, TECTA, CSTF1, ZNF251, EXOC3, MASTL, KIAA0825, ZNF654, SLC25A46, PDZD7, TTC9C, SET, HNRNPK, ZNF324B, ACAA1, RASA4, GTF3C5,
UST, BRIX1, RAD1, C5orf22, ERI1, ULK4, PCDHB14, LIMA1, SCYL1, KCNH2, WDR74, STX3, CCDC106, KIFC1

Gene list: HCC515
